# compound 38a [PMID: 15634016]

Organism: Homo sapiens
Source: Probes & Drugs

Targets (8):
- CYP2A5: biochemical pActivity 6.3
- CYP3A4 (cytochrome P450 family 3 subfamily A member 4): biochemical pActivity 4.38
- CYP2C9 (cytochrome P450 family 2 subfamily C member 9): biochemical pActivity 5.05
- CYP2E1 (cytochrome P450 family 2 subfamily E member 1): biochemical pActivity 4.4
- CYP2A6 (cytochrome P450 family 2 subfamily A member 6): inhibitor; biochemical pActivity 7.7; cellular pActivity 7.7
- CYP2B6 (cytochrome P450 family 2 subfamily B member 6): biochemical pActivity 4.28
- CYP2C19 (cytochrome P450 family 2 subfamily C member 19): biochemical pActivity 5.7
- CYP2D6 (cytochrome P450 family 2 subfamily D member 6 (gene/pseudogene)): biochemical pActivity 4.07
